Gene set: PMC2585009__F4
Species: Homo sapiens
Database: Harmonizome dataset PFOCR Pathway Figure Associations 2023
Description: HIV-1 Activates Macrophages Independent of Toll-Like Receptors (Pathway Figure Optical Character Recognition, )
Study: PMC2585009
Link: https://pfocr.wikipathways.org/figures/PMC2585009__F4.html
Set type: pathway

Genes (39):
- ADRA2A (adrenoceptor alpha 2A)
- ATF2 (activating transcription factor 2)
- DAXX (death domain associated protein)
- DUSP7 (dual specificity phosphatase 7)
- FGFR1 (fibroblast growth factor receptor 1)
- GRB2 (growth factor receptor bound protein 2)
- MAP2K2 (mitogen-activated protein kinase kinase 2)
- MAP2K3 (mitogen-activated protein kinase kinase 3)
- MAP2K5 (mitogen-activated protein kinase kinase 5)
- MAP2K7 (mitogen-activated protein kinase kinase 7)
- MAP3K11 (mitogen-activated protein kinase kinase kinase 11)
- MAP3K12 (mitogen-activated protein kinase kinase kinase 12)
- MAP3K3 (mitogen-activated protein kinase kinase kinase 3)
- MAP3K4 (mitogen-activated protein kinase kinase kinase 4)
- MAPK1 (mitogen-activated protein kinase 1)
- MAPK14 (mitogen-activated protein kinase 14)
- MAPK3 (mitogen-activated protein kinase 3)
- MAPK7 (mitogen-activated protein kinase 7)
- MAPK8 (mitogen-activated protein kinase 8)
- MAPK8IP1 (mitogen-activated protein kinase 8 interacting protein 1)
- MAPKAPK3 (MAPK activated protein kinase 3)
- MAPKAPK5 (MAPK activated protein kinase 5)
- MINK1 (misshapen like kinase 1)
- PAK1 (p21 (RAC1) activated kinase 1)
- PAK2 (p21 (RAC1) activated kinase 2)
- PRKCG (protein kinase C gamma)
- RAF1 (Raf-1 proto-oncogene, serine/threonine kinase)
- RGS4 (regulator of G protein signaling 4)
- SP1 (Sp1 transcription factor)
- STAT1 (signal transducer and activator of transcription 1)
- TAOK2 (TAO kinase 2)
- TNF (tumor necrosis factor)
- TNFRSF10C (TNF receptor superfamily member 10c)
- TNFRSF10D (TNF receptor superfamily member 10d)
- TNFRSF25 (TNF receptor superfamily member 25)
- TNFRSF6B (TNF receptor superfamily member 6b)
- TRADD (TNFRSF1A associated via death domain)
- TRAF2 (TNF receptor associated factor 2)
- YWHAE (tyrosine 3-monooxygenase/tryptophan 5-monooxygenase activation protein epsilon)
